# negative regulation of monocyte chemotactic protein-1 production

Organism: Gallus gallus
Source: Gene Ontology annotations
Aspect: biological process
Evidence codes: IEA electronic annotation

Any process that stops, prevents, or reduces the frequency, rate, or extent of production of monocyte chemotactic protein-1.

Genes annotated directly (1):
- C1QTNF3 (C1q and TNF related 3): involved in, IEA

Identifier: GO:0071638
Synonyms: negative regulation of CCL2 production; negative regulation of MCP-1 production
Parent terms: is a negative regulation of chemokine production; is a regulation of monocyte chemotactic protein-1 production
Regulates: negatively regulates monocyte chemotactic protein-1 production
